microRNA: mmu-miR-5104
Species: Mus musculus
Database: DIANA-TarBase v9

Targets supported by HITS-CLIP (2):
- Krt6b (keratin 6B)
- Slc38a2 (solute carrier family 38, member 2)

Targets supported by qCLASH (1):
- Prkcb (protein kinase C, beta)
